Organism: Homo sapiens
Source: Rat Genome Database disease ontology annotations
Evidence codes: IAGP association of genotype and phenotype

Genes annotated directly (1):
- SOX9 (SRY-box transcription factor 9): IAGP from ClinVar; IAGP from OMIM

Disease: 46,XX sex reversal 2
A 46,XX sex reversal that has material basis in heterozygous duplication or triplication of a 68-kb regulatory region -584 to -516 kb upstream of the SOX9 gene on chromosome 17q24.
Identifier: DOID:0111763
Synonyms: chromosome 17q24 duplication syndrome; SRXX2
Parent terms: is a autosomal dominant disease; is a 46,XX sex reversal; is a 46 XX gonadal dysgenesis
